microRNA set: SLC3A2
Species: Homo sapiens
Database: miEAA, miRTarBase mature

microRNAs (13):
hsa-miR-10a-5p, hsa-miR-1260b, hsa-miR-16-5p, hsa-miR-193b-3p, hsa-miR-2115-3p, hsa-miR-26b-5p, hsa-miR-412-3p, hsa-miR-4311, hsa-miR-4709-5p, hsa-miR-548c-3p, hsa-miR-6844, hsa-miR-8068, hsa-miR-92a-3p
